USO1
Homo sapiens, miEAA, NPInter mature

microRNAs (79):
hsa-miR-3139, hsa-miR-125b-5p, hsa-miR-520d-3p, hsa-miR-30e-3p, hsa-miR-4328, hsa-miR-548c-3p, hsa-miR-559, hsa-miR-3074-3p, hsa-miR-30b-3p, hsa-miR-548j-5p, hsa-miR-891b, hsa-miR-3140-3p, hsa-miR-30d-3p, hsa-miR-548n, hsa-miR-4307, hsa-miR-450b-3p, hsa-miR-99a-3p, hsa-miR-613, hsa-miR-924, hsa-miR-548a-5p, hsa-miR-10a-3p, hsa-miR-520h, hsa-miR-30a-3p, hsa-miR-9-3p, hsa-miR-548h-5p,
hsa-miR-221-3p, hsa-miR-631, hsa-miR-129-2-3p, hsa-miR-518a-3p, hsa-miR-224-3p, hsa-miR-3122, hsa-miR-19a-3p, hsa-miR-33a-3p, hsa-miR-532-3p, hsa-miR-206, hsa-miR-1179, hsa-miR-29b-1-5p, hsa-miR-19b-1-5p, hsa-miR-1257, hsa-miR-363-3p, hsa-miR-520g-3p, hsa-miR-486-3p, hsa-miR-921, hsa-miR-30c-1-3p, hsa-miR-1-3p, hsa-miR-323a-3p, hsa-miR-196a-3p, hsa-miR-1264, hsa-miR-1305, hsa-miR-557,
hsa-miR-421, hsa-miR-33b-3p, hsa-miR-127-3p, hsa-miR-1256, hsa-miR-4272, hsa-miR-548i, hsa-miR-524-3p, hsa-miR-29b-2-5p, hsa-miR-548w, hsa-miR-802, hsa-miR-633, hsa-miR-527, hsa-miR-200c-3p, hsa-miR-609, hsa-miR-144-3p, hsa-miR-548b-3p, hsa-miR-550a-3p, hsa-miR-1302, hsa-miR-522-3p, hsa-miR-197-3p, hsa-miR-99b-3p, hsa-miR-1293, hsa-miR-1224-3p, hsa-miR-4298, hsa-miR-490-3p,
hsa-miR-223-3p, hsa-miR-548d-3p, hsa-miR-708-3p, hsa-miR-507
